# GOBP_ANIMAL_ORGAN_MORPHOGENESIS

Organism: Homo sapiens
Source: MSigDB 2026.2.Hs, GO biological process

animal organ morphogenesis

Members (616):
ABI2, ABLIM1, ACP4, ACTA1, ACTA2, ACTC1, ACTG2, ACTN3, ACVR1, ACVRL1, ADAMTS19, ADAMTS5, ADGRG6, ADPRHL1, AGT, AGTPBP1, AGTR2, AHDC1, AJAP1, ALDH1A3, ALPK2, ALPL, ALX1, AMBN, AMELX,
AMELY, AMTN, ANKH, ANKRD1, ANKRD11, ANKRD24, APC, APCDD1, APLNR, APLP1, AQP1, AQP3, AQP5, AQP6, ASB2, ASPN, ASXL1, ASXL2, ASXL3, ATF2, ATF4, ATG9A, ATG9B, ATP6V1B1, ATP8A2,
AXIN2, BASP1, BBS2, BBS4, BBS5, BBS7, BCOR, BMP1, BMP10, BMP2, BMP4, BMP5, BMP7, BMPR1A, BMPR1B, BMPR2, BRAF, BSG, BTBD7, C12orf57, CALB1, CAMP, CAV1, CCDC39, CCDC40,
CCL2, CCM2L, CD34, CDC42, CDSN, CDX1, CDX2, CELSR1, CEMP1, CEP290, CER1, CFTR, CHD7, CITED1, CITED2, CLDN5, CLRN2, COL11A1, COL11A2, COL13A1, COL18A1, COL1A1, COL1A2, COL28A1, COL2A1,
COL3A1, COL5A1, COL5A2, COL5A3, COL9A1, COMP, CPE, CRB1, CRB2, CRIP1, CRX, CSF1R, CSF3R, CTDSPL2, CTNNA1, CTNNA2, CTNNB1, CTSH, CTSZ, CYP26B1, DCANP1, DCHS1, DCHS2, DCN, DGCR2,
DGCR6, DKK1, DLC1, DLL1, DLL4, DLX5, DNAAF1, DNAAF19, DSCAM, DSCAML1, DSP, DSPP, DVL1, DVL2, DYNC2I1, DZANK1, EDA, EDN1, EDNRA, EFEMP1, EFEMP2, EFNA1, EFNA5, EIF4A3, ELF3,
ELN, EMP2, ENAM, ENG, EPHA2, EPHB2, EPHB4, EREG, ERRFI1, ETV7, EVL, EYA1, FAM20A, FAM20C, FAT3, FBN1, FBN2, FGD1, FGF1, FGF10, FGF16, FGF2, FGF7, FGF8, FGFR1,
FGFR2, FGFR3, FHL1, FHL2, FKBP1A, FLI1, FLRT2, FOLR1, FOXC1, FOXD1, FOXE1, FOXE3, FOXF1, FOXF2, FOXH1, FOXI3, FOXJ1, FOXL2, FOXN1, FOXN4, FREM1, FUZ, FZD3, FZD5, FZD6,
GAS1, GATA3, GATA4, GATA5, GATA6, GDNF, GHR, GJA5, GLI2, GLI3, GPC3, GREM1, GSC, GSK3A, HACD1, HAND1, HAND2, HAS2, HCCS, HDAC1, HDAC2, HES1, HES5, HEY1, HEY2,
HEYL, HGF, HHIP, HIPK1, HIPK2, HNF1B, HOXA1, HOXA11, HOXA3, HOXA4, HOXA9, HOXB3, HOXB4, HOXB7, HOXB9, HOXC11, HOXC4, HOXC9, HOXD11, HOXD3, HOXD4, HOXD9, HPN, HRAS, HS3ST3A1,
HS3ST3B1, HTR2B, ID2, ID3, IFITM5, IFT122, IHH, IL7, ILK, INHBA, INPPL1, INSR, INTU, IRX1, IRX2, IRX3, IRX4, IRX5, ISL1, ITGA2, ITGA6, ITGAX, ITGB4, ITGB6, JAG1,
KCNQ1, KDM2B, KIF26B, KLHL3, KLK4, KLK5, LAMA5, LAMB1, LAMB4, LCTL, LEFTY1, LEMD2, LFNG, LGR4, LHX1, LHX3, LIF, LRP2, LRP5, LRRK2, LTF, LY6H, MAGED1, MDM4, MED1,
MEF2C, MEGF11, MEGF8, MEIS1, MEIS2, MEIS3, MEIS3P1, MESP1, MESP2, MFAP2, MFAP5, MFSD2A, MGP, MICAL2, MIR1-1, MIR143, MIR145, MIR17, MIR195, MIR19A, MIR19B1, MIR20A, MIR21, MKKS, MMP13,
MMP2, MMP20, MSN, MSX1, MSX2, MTHFD1, MTHFD1L, MYBPC3, MYC, MYH6, MYH7, MYL11, MYL2, MYL3, MYLK, MYLK2, MYO3A, MYO3B, MYO6, MYO7A, NACA, NDRG4, NECTIN1, NECTIN3, NEK8,
NEUROD1, NEUROG1, NF1, NFIB, NFKB1, NHERF1, NIPBL, NKD1, NKX2-1, NKX2-5, NKX3-1, NKX6-1, NOG, NOS3, NOTCH1, NOTCH2, NPHP3, NPNT, NPPC, NPR2, NPY1R, NPY2R, NPY5R, NRG1, NRL,
NRP1, NRP2, NTF4, ODAM, ODAPH, OLFM1, OLFM3, ONECUT2, OSR1, OSR2, OTOP1, OTOR, PAFAH1B1, PARVA, PAX2, PAX3, PAX4, PAX6, PAX8, PBX1, PBX2, PBX3, PBX4, PDCD4, PDGFA,
PDGFRA, PDX1, PDZD7, PERP, PHACTR4, PHOSPHO1, PIM1, PITX2, PITX3, PKD1, PKD2, PKHD1, PKP2, PLS1, PLXND1, PML, POR, POU3F4, POU4F1, POU5F1, PPP1R35, PPP2R3A, PPP3CA, PRICKLE1, PRKX,
PROM1, PROX1, PROX2, PSEN1, PTCH1, PTEN, PTF1A, PTK2, PTPRM, RAB23, RAB33B, RAB37, RAC1, RARG, RBM20, RBP4, RBPJ, RBPMS2, RDH13, RELT, REST, RFLNA, RFLNB, RFNG, RHOA,
RNF207, ROBO1, ROBO2, ROGDI, RORB, RP1, RPGR, RS1, RYR1, RYR2, S1PR1, SALL1, SAMD11, SAMD7, SAPCD2, SCN10A, SCN5A, SCRIB, SCX, SDK1, SDK2, SEMA3C, SEMA6A, SERPINE1, SETDB2,
SFRP2, SFRP4, SFTPB, SH3PXD2B, SHANK3, SHH, SHOX2, SHROOM2, SIX1, SIX2, SIX3, SIX4, SIX6, SKI, SLC24A4, SLC34A1, SLC44A4, SLC4A2, SLC6A4, SLIT1, SLIT2, SLIT3, SMAD2, SMAD4, SMAD6,
SMAD7, SMO, SNAI1, SNAI2, SOBP, SOD1, SOX11, SOX12, SOX17, SOX18, SOX4, SOX5, SOX6, SOX8, SOX9, SP6, SPARC, SPEF2, SPRY1, SRF, SRSF6, SSUH2, STAT1, STAT3, STAU2,
STC1, STIL, STIM1, STOX1, STRA6, STRC, STX2, SULF1, SYK, SYNPO2L, TACSTD2, TAF10, TBX1, TBX18, TBX19, TBX2, TBX20, TBX3, TBX4, TBX5, TBXT, TCAP, TCF21, TDRD7, TEK,
TENM3, TFAP2A, TFAP2B, TGFB1, TGFB2, TGFB3, TGFBR1, TGFBR2, TGFBR3, TH, THY1, TIFAB, TLE1, TLE2, TLE3, TMEM119, TMEM176B, TMEM59L, TMIE, TMT1A, TNF, TNNC1, TNNI3, TNNT2, TOPORS,
TPM1, TPRN, TREH, TRPV4, TSKU, TSPAN12, TSPEAR, TTC39C, TTN, TUBA1A, TUFT1, TULP1, TWIST1, USH1C, VANGL2, VEGFA, VPS33B, VPS51, WDPCP, WHRN, WLS, WNK4, WNT10A, WNT11, WNT16,
WNT2, WNT2B, WNT3A, WNT5A, WNT6, WNT7A, WNT7B, WNT9A, WT1, WWOX, ZFPM1, ZFPM2, ZHX2, ZIC1, ZIC3, ZNF22

Exact source: GO:0009887
